skin epidermis development
Homo sapiens, Harmonizome dataset GO Biological Process Annotations 2025

Link: http://amigo.geneontology.org/amigo/term/GO:0098773
Set type: biological process
Association: gene-biological process associations from curated gene annotations
Measurement: association by literature curation

Genes (24):
DLL1, UGCG, RCAN1, SLTM, STMN1, ALOX12B, KRT16, ALOX12, KDF1, CLDN4, ABCA12, FLG, REXO2, FLG2, GATA6, CLDN1, IL18, CYSRT1, TP63, TMEM79, HRNR, FA2H, ALOXE3, LSR
